Compound: izencitinib
Species: Homo sapiens
Database: Probes & Drugs

Targets (4):
- JAK2 (Janus kinase 2): biochemical pActivity 9.63
- JAK3 (Janus kinase 3): biochemical pActivity 7.4
- TYK2 (tyrosine kinase 2): biochemical pActivity 9.26
- JAK1 (Janus kinase 1): biochemical pActivity 9.26
